dermatan sulfate degradation (metazoa)
Homo sapiens, HumanCyc, ConsensusPathDB

Genes (7):
HEXA HEXB HYAL1 IDS IDSP1 IDUA SPAM1
